Organism: Homo sapiens
Source: Rat Genome Database disease ontology annotations
Evidence codes: EXP inferred from experiment; IAGP association of genotype and phenotype; ISS sequence or structural similarity

Genes annotated directly (1):
- ZIC2 (Zic family zinc finger 2): EXP from CTD; IAGP from ClinVar; IAGP from OMIM; 12 more

Disease: holoprosencephaly 5
A holoprosencephaly that has material basis in heterozygous mutation in the ZIC2 gene on chromosome 13q32.
Identifier: DOID:0110878
Synonyms: HPE5; ZIC2-RELATED CONDITION
Parent terms: is a autosomal dominant disease; is a holoprosencephaly
